Reactome Pathways 2024
Organism: Homo sapiens
Source: Harmonizome
Sets of proteins participating in pathways from Reactome, updated for 2024

CCNB1, CCNB2, CDK1, PKMYT1, WEE1 (G2/M DNA replication checkpoint)
BANF1, HMGA1, PSIP1 (Integration of viral DNA into host genomic DNA)
ADA (Defective ADA disrupts (deoxy)adenosine deamination)
CYP27B1 (Defective CYP27B1 causes VDDR1A)
AANAT, ASMT, DDC, TPH1, TPH2 (Serotonin and melatonin biosynthesis)
PPIA (Plus-strand DNA synthesis)
UGT1A4 (Defective UGT1A4 causes hyperbilirubinemia)
HEXA (Defective HEXA causes GM2G1)
COMT, LRTOMT, MAOA, SLC6A3 (Dopamine clearance from the synaptic cleft)
CRLS1 (Synthesis of CL)
ELAC2, HSD17B10, PRORP, TRMT10C, TRNT1 (tRNA processing in the mitochondrion)
ALG9 (Defective ALG9 causes CDG-1l)
MGMT (MGMT-mediated DNA damage reversal)
GAD1, GAD2 (GABA synthesis)
CYP24A1 (Defective CYP24A1 causes HCAI)
ADAMTS13, COL1A1, COL1A2, VWF (Defective VWF cleavage by ADAMTS13 variant)
TLR3, UNC93B1 (UNC93B1 deficiency - HSE)
ABCG5, ABCG8 (Defective ABCG5 causes sitosterolemia)
RFT1 (Defective RFT1 causes CDG-1n)
MUTYH (Defective Base Excision Repair Associated with MUTYH)
ABO, FUT1, FUT2 (ABO blood group biosynthesis)
NEIL1 (Defective Base Excision Repair Associated with NEIL1)
GNL3 (Inhibition of Interferon Synthesis)
MC2R, POMC (Defective ACTH causes obesity and POMCD)
MECP2 (Loss of MECP2 binding ability to 5hmC-DNA)
CYP2R1 (Defective CYP27B1 causes VDDR1B)
CYP17A1 (Defective CYP17A1 causes AH5)
SFTPB (Defective pro-SFTPB causes SMDP1 and RDS)
CYP26B1 (Defective CYP26B1 causes RHFCA)
APOB, APOE, LDLR, LDLRAP1, LIPC (Chylomicron clearance)
